Disease: glucocorticoid deficiency 5
Species: Rattus norvegicus
Database: Alliance of Genome Resources disease annotations
Description: A familial glucocorticoid deficiency that has material basis in homozygous mutation in the TXNRD2 gene on chromosome 22q11.
Identifier: DOID:0061244
Synonyms: GCCD5; TXNRD2-related condition
Parent terms: is a autosomal recessive disease; is a familial glucocorticoid deficiency; is a Adrenal Insufficiency
Evidence codes: IEA electronic annotation

Associated genes (1):
- Txnrd2 (thioredoxin reductase 2): implicated via orthology, IEA based on TXNRD2 (Hsa)
